# nuclear periphery

Organism: Aspergillus nidulans FGSC A4
Source: Gene Ontology annotations
Aspect: cellular component
Evidence codes: IBA biological aspect of ancestor; IDA direct assay; IEA electronic annotation

The portion of the nuclear lumen proximal to the inner nuclear membrane.

Genes annotated directly (9):
- ANIA_03910 (putative sister chromatid separation protein (Src1)): is active in, IBA
- ANIA_04595 (FG-nucleoporin nup42): colocalizes with, IDA PMID:15556859
- ANIA_02431 (protein nup49): located in, IDA PMID:19019988
- ANIA_04499 (protein nsp1): colocalizes with, IDA PMID:15556859
- ANIA_00905 (putative anaphase-promoting complex component Cut20/Apc4): is active in, IBA
- ANIA_02692 (protein mcnA): located in, IDA PMID:18931041
- sonA (protein sonA): located in, IDA PMID:9647650
- ANIA_04596 (protein elys): located in, IDA PMID:19019988
- ANIA_02773 (protein nup37): located in, IDA PMID:19019988

Genes annotated directly: is active in, IEA (13):
- ANIA_00906 (karyopherin beta)
- ANIA_00926 (karyopherin-beta family protein kapC)
- ANIA_02120 (karyopherin kapJ)
- ANIA_02511 (spindle checkpoint protein MAD2)
- ANIA_04492 (proteasome regulatory particle lid subunit RPN11)
- ANIA_04862 (GTPase-activating protein RNA1)
- ANIA_05717 (nuclear import receptor PSE1)
- ANIA_10020 (proteasome regulatory particle base subunit RPN1)
- nudG (dynein light chain nudG)
- pre6 (proteasome core particle subunit alpha 4)
- rpnL (proteasome regulatory particle lid subunit RPN12)
- rpt3 (proteasome regulatory particle base subunit rpt3)
- tif34 (translation initiation factor eIF3 subunit i)

Genes annotated directly: located in, IEA (7):
ANIA_00103, ANIA_01335, ANIA_02759, ANIA_07314, dus3, glnA, hosA

Identifier: GO:0034399
Parent terms: is a cellular anatomical structure; part of nuclear lumen
